r2 part of the trigeminal motor nucleus
Mus musculus (genes given as human orthologs), Harmonizome dataset Allen Brain Atlas Adult Mouse Brain Tissue Gene Expression Profiles

Set type: tissue
Association: gene-tissue associations by differential expression of gene across tissues
Measurement: gene expression by in situ hybridization

High expression (799):
HDDC2, DMP1, ACSL5, RAMAC, PKN3, TRIAP1, DCAF5, KLHL27, CYREN, RASSF10, UFD1, PDGFD, ARL16, IPO11, MRPL21, CALR, XK, NINJ1, THRSP, BLZF1, CRYGS, FBXL18, CFL2, DFFA, RWDD1,
NCF1, RHBDD3, NECTIN4, UTS2, CD55, KCNRG, SUPT4H1, RBAK, DDX56, KCNJ14, AP1G2, SLC41A2, SARM1, STK32A, PAPPA, KIF6, NIF3L1, STAR, GAL3ST1, CIDEC, CHODL, TFEB, PLAU, L3MBTL4, HIF1AN,
RPS6KB1, AP1M1, FGF1, BCL2, PTCD3, SLC25A30, PACRG, CST8, ABHD17A, OSTF1, KLRG1, DHRS1, NOG, ADAMTS14, ITGA9, TPD52L3, IGSF10, EPB41L3, TIMM8A, LAYN, TMEM185A, NIPBL, CISD3, CACYBP, AGTPBP1,
CEP295, SMC1A, NABP1, KLHL6, CDK1, SCAMP1, MCAM, WDR7, SNRNP25, MAEA, ASXL1, GTF2A1L, FHIP2A, APOBR, COMMD9, RMC1, EVPL, CAPN2, TIMM10, KLHL40, MTAP, PFDN1, TMEM121, CCT3, GORAB,
FAM8A1, CDX4, CAPN1, PSMB2, ZGRF1, PFN3, ESRP2, TSKS, IRX3, ITPR2, PARD3B, TMEM126B, ZNF420, BOD1, HTRA4, AHNAK2, ANGEL1, COQ10A, TMEM207, ZNF146, WDR59, CMPK2, GANC, SCRN3, TAB3,
R3HCC1L, C2orf69, ORC1, HARS1, UTS2B, ORAI1, COQ3, MOCS3, PYGB, SLC5A7, HAPSTR1, TTK, P2RX6, ADIPOR1, PROSER1, BEND6, SHISA4, NXT1, NAA25, GLYAT, TPP2, CYB5R1, CDKN3, HIBCH, TMEM150B,
MLEC, ANKRD9, HSPB8, THG1L, MUTYH, PCYT1A, SLC60A2, AP2M1, TSEN15, CHCHD7, HPS3, GPR68, CYP27B1, HSPB2, CCDC191, PRXL2B, CD151, PTHLH, EMID1, CPEB1, NOL9, MSANTD1, TRAPPC3, LGMN, SKIC2,
PRMT9, EPC2, DACH2, CKAP5, ANO10, STX8, MEP1B, CD164L2, UFM1, SPIRE2, ABCC10, C6orf47, TAL2, TOP1MT, GEMIN8, TINF2, USP14, POLR1F, NEFL, STIP1, GRAP, HSPB1, MAP1B, TNS1, CMC1,
PPIG, IL40, EPRS1, GPR34, MAK16, MSC, LGALS1, C1orf116, ENTPD3, PHTF1, YEATS2, ENTPD7, VSX1, ABCA5, CTHRC1, HELQ, POLG2, GIMAP1-GIMAP5, FGF18, KLK14, EHD3, JAK1, UBLCP1, DQX1, UTP14A,
CASP14, EDF1, ABCA1, MSN, ITM2A, RADX, NME1, ECSCR, PARVA, CXCR3, ZSCAN22, NXPE3, EXTL2, RIOX1, FERMT3, MOB2, UPP2, TRIM42, C1orf159, RHOBTB1, DHDDS, PRPF8, NCOA7, UBR7, MRPS18A,
IMPA1, PAQR7, CLIC3, TBC1D5, SPR, EIF1AD, MEA1, COASY, P2RX5, RRN3, SLC9A7, POLR1E, CAST, SMYD4, CRYGN, PHOSPHO1, DPYSL3, VGLL4, MYOM2, LMOD2, SLC18A3, ZMYM1, FBXW10, SNIP1, SHCBP1,
PPP2R2A, GSC, ANXA4, DDX10, RPGRIP1L, IGHMBP2, ADAM23, VMP1, GSR, TTC36, BRAT1, CARD19, XKR6, CCR9, PTGDR2, SENP5, DNAJC15, CCDC110, BET1L, NDUFV2, ANXA9, GTF2B, ZNF449, NOL12, EDEM3,
MTHFD1, IZUMO3, AHDC1, CSAD, EID3, TNFSF13B, UBAP1, BCO1, CCDC186, SLC35F2, PGAP4, TSLIG1, ATP5MF, TREML2, COQ6, CDK8, GLRX, H1-6, TMEM43, SYNC, ACSL6, MISO1, TREX2, KLHL9, RUVBL2,
POLL, TUBB1, SAP30L, PMS2, SURF2, RNASEH2C, CDA, CALCB, PIN1, ANKRD35, ZC3HC1, ZNF366, MRPS10, MFAP3L, TMPRSS12, ATG2A, TECR, CAPZB, SCRN2, BCL2L15, CEP250, TSPAN12, PRIMPOL, MYDGF, FLT4,
RABGEF1, TMEM184C, RBM8A, IDI1, AP5Z1, DNAJA1, SMIM19, CHPF, TEX35, SHISAL2B, ARMCX1, RNF113A, BNIP3, LARP4, PELI3, PFDN4, LNX1, ADRA1A, OR4B1, CCDC198, RAD23A, ITPR3, TM2D1, SSTR3, ESYT1,
PPP2R5E, EIF4G2, FBXL15, ARHGAP9, ABCA9, SLC7A14, LZTS2, DIAPH1, EMC9, COX6B1, SPA17, BCL2L13, TXNRD1, TDRD9, CCDC154, ENPEP, SFTPC, COX6A1, ATP8A2, DTX3L, SCAMP2, TMEM14A, TMEM86B, ITGBL1, BCHE,
DEF6, STX18, GEM, RAB3IP, FITM2, FLJ22184, ODAD3, TCF15, ZDHHC3, SF3B4, REL, MIPOL1, MED21, RPP30, CCR7, TYW1, COPS8, ADAM19, C8orf58, EML4, SPDYA, TANGO6, MTM1, RAB3GAP1, TRAPPC1,
GXYLT2, TRIM16, GPC1, CAMK1D, M6PR, HGSNAT, IL12RB2, SMIM20, IKBKG, TASL, MYADML2, PDCD6IP, VPS41, HMCN1, HSD17B7, CFAP184, APOBEC2, DMRT3, TBX20, MTIF3, THEM6, HTRA1, PFKM, RNASEH2B, CDR2L,
TMEM213, APOH, UBE2G1, MBNL2, NARS1, EIF2S3, ATP6V1G1, ZNF274, ANO4, RND3, UBE4A, GOLPH3, ARL14EP, NDUFC2, RUFY1, CAD, GIGYF2, SYDE1, ABCF2, PTTG1, POLH, TSC22D2, SI, GXYLT1, NAPG,
COPS9, SMCR8, SKP1, RAPGEF1, HAPLN4, CPM, SDF2, UBR1, PEX6, CEP152, NBAS, HAUS3, HFE, ASPNAT, MGAT3, CCDC102A, CPA2, SIAE, RAB39B, TBCB, EEF1AKMT1, TGM1, ABCB9, AARS1, LYRM1,
CCR3, CCSER2, JMJD6, RBM46, H1-3, NHERF2, RPF1, METAP1, CARS1, BLTP3A, ACE2, TMEM143, MTA3, MROH9, ST6GALNAC1, AK8, COIL, INSR, CCDC87, SIMC1, TK1, CHRM2, EIF1AX, RHOV, FBXO31,
RGP1, SCAPER, TMX3, QRSL1, POLM, ACLY, SULT2B1, HECW1, C17orf67, UPK3BL1, SSR2, WWP1, SYNDIG1, FAM228A, ABCA6, PMP22, RSL1D1, PRAF2, COPS3, DNPEP, IPO8, ZNF526, TUBB3, MUC5B, BCAS1,
MANBA, TUBA1B, NOP10, CYP4F2, TSEN2, POLR1C, LCP1, NELFB, GTPBP3, RALA, SUCLA2, ANGPTL4, DEXI, LRRC14, PPL, SLC45A1, LGI3, TMEM14C, MVB12A, HEATR3, HOXC10, ERI2, TTC23, SPARCL1, NEUROD4,
ELMOD2, FAM221B, ZCRB1, MARCHF5, ITGB1BP2, PRRT3, NDUFB2, SPPL2C, NOL6, HR, TRAF3IP3, FDXR, RTP4, IRAG1, PPP1R3G, PSTPIP1, CCDC124, FES, PARM1, PPP1R14B, FAM171A2, TRIM38, CEP290, GALC, SLC22A12,
SCYL1, CAMK2G, CYTH4, RICTOR, ANXA2, CSGALNACT2, IARS2, BRIX1, CLMB, EIF3B, SEC13, C5orf47, EIF2AK1, FAF1, SPEM1, PEX5L, ORAI3, VAMP1, C1orf216, PPP2R2D, SRPRA, BMS1, VPS36, SLC2A8, GP1BA,
IREB2, SMIM7, FBXO42, NDUFA3, GYS1, WARS2, LIG3, RET, DNAI7, PARG, WNK4, SLC45A3, SCRG1, MAP3K13, ENTPD2, BICD1, LYG2, CKB, ZNF8, PRPF19, CSNK1D, FSAF1, SUGT1, ISG20L2, ST13,
MRPL17, SLC38A12, SALL2, MEN1, TBC1D10B, SMIM8, VCPIP1, EIF2A, ASB13, OSBPL6, UQCRHL, JAGN1, AGMAT, ACOX2, TRPM2, CHD9, ARHGEF18, SRP19, CD40LG, SLC37A4, TMX2, DARS1, AKAP14, LRRC49, MRPS18B,
SEM1, SLC75A1, VWA5A, SPP2, CSRP3, TMOD1, ANAPC1, MRPL16, ARHGEF11, HIRIP3, IGDCC4, CCDC158, LIFR, FAM120B, TANGO2, ELAVL1, SNURF, PSD4, ATP5IF1, POLR2B, HDLBP, EXOC4, GSS, EMC10, TUFT1,
TSSK1B, PUS7L, ZFYVE9, ZNF454, UVRAG, NUFIP2, HAS3, UTP11, KHK, ADAMTSL3, RFT1, GPR45, METTL13, ELAPOR2, EEF1AKMT2, PSENEN, HMOX2, SCO1, CGRRF1, SECISBP2, GLUL, DYNC1I1, LMAN2, HCCS, WTAP,
HSDL1, YIPF1, TM4SF1, MRPL54, FBXO40, CROT, LRRC26, NUCB1, DCK, AP4B1, MED4, FKBP3, GGA3, MRPL47, ERCC5, LYSMD2, GPSM1, ME1, HADHA, AMPH, P2RY2, ATMIN, TIMM10B, FAM13C, NHS,
CSK, TMPRSS5, DYNC1LI2, GUCD1, EAF1, DLAT, SERPINA6, PRADC1, UBE2D3, RPL7A, HSPB6, CDHR5, CAMKMT, S100A10, APMAP, SEC14L4, FCMR, SAXO6, CHRNA3, PMM1, TMEM205, THNSL1, FAM234A, FYB2, POMT1,
APLP1, SLC38A9, MPC2, SERPINA3, PAPOLB, SLC10A4, C2CD3, TMEM26, ZFP62, FBLN7, CCDC43, LCORL, IP6K3, CENPC, CTIF, PARP3, AIRIM, MRPS34, MAGEA11, UHMK1, CAVIN3, MRPS33, GP2, PSMD5

Low expression (612):
DAPK2, COL9A3, PCDHGA10, FJX1, SLURP1, BSX, DPPA2, UNK, RAD51D, F11R, C8orf74, MEIOC, ADAM17, CCDC63, MANSC4, DNAH2, TREM1, FZD4, SOX4, SLC1A3, PRPH2, C11orf96, TBC1D21, ID2, FAM217B,
DNAAF6, GLCE, NFYA, LINGO2, HSPA12B, PPIC, AUTS2, TNFSF18, ZC3H12B, DNAI3, HEG1, ZNF667, GATA3, NUPR1, ACKR2, CYP17A1, PSMB10, BEX4, SESTD1, PRG2, DAPP1, ERCC8, C1QB, HOOK1, NOS3,
PDGFRA, RAMP2, SGSM2, CFAP141, NHERF4, PNRC2, SPNS3, NEURL4, NLRC4, SYNPO, GPR19, TRPC4, NCF2, ARL4A, MAPK4, LHFPL1, FOXL1, ATF5, SH3RF1, FBXL16, C10orf71, SUSD5, SBF2, KAT8, SLC10A1,
XBP1, TENT2, SPACA9, GRIK5, GPR142, SLC13A4, RBM39, KRT40, GPR161, CLPX, POLQ, MFSD2B, GTF3C4, ACVR2A, SCARF2, PLCB3, TMEM47, TMEM236, OTOG, CCDC15, CCL5, SLC26A3, SRP68, CDH11, LRRK2,
ARSK, SP4, TAF6, CXADR, CPNE2, CALB1, FAM217A, PLEKHM1, C1QTNF4, BCL11A, MESP2, FOXA1, GSX1, B3GNT2, FRAS1, JUND, FOXD1, HOXA9, AMER3, LOC152586, APOA5, MPZL3, D2HGDH, TXLNB, IL21R,
COL9A2, CCSER1, MYL12B, WNT5A, NUP153, SLC6A20, ADH5, TMEM176B, UGGT2, PSAPL1, GEMIN4, TM9SF1, AGAP2, PCDHGB2, PCK2, PCCA, SLC25A41, SLC35F1, COL8A2, MYRIP, FADS1, C11orf91, PCDHAC1, FOS, TFAP2D,
FSHR, LAMC1, PHC1, ADGRF5, CRHR2, HAND1, LOC100132146, GABRG3, CCNY, BMP2, MMS19, FAM219B, MED1, PCDHGA12, SLC6A6, RHBDF1, PPP1R16A, MBOAT1, CUL7, LIN9, DXO, SMAD2, PCDHGA4, OR2T1, CFAP74,
EP300, SH3KBP1, KDM6A, OSBPL3, TTLL10, ZNF428, CDKN1B, SLC16A7, EN2, LRFN5, PCDHGA11, TOM1L1, CNTNAP3, RMDN1, CIMIP2B, UTP15, CXorf66, SLC25A44, NFATC2IP, CSHL1, SLC6A3, CELF4, KIF4A, RPS10, KLRB1,
KCND3, MINDY4, UNC5D, INAVA, BTG4, DNAJC5B, LAMA4, ZNF354A, ADORA2B, FGD5, OR1I1, ITGA1, RNF169, GTF2I, ALG9, SH2D6, C1QTNF2, ZIC2, NT5DC3, MTA1, CBLL1, RIMS3, COQ4, CPNE5, CTDSPL,
CDC42EP4, STUM, SLC2A13, SHISA2, HEXB, CHRNE, XYLT2, LDB1, BAHCC1, LYPD6, ABL1, KCTD12, IFNE, TMEM109, PROX1, ASB2, TMEM72, SEMA6C, EID2B, OR5I1, CTSS, PHF3, MARCKSL1, OLFML1, RRAS2,
HDGFL3, C10orf53, CNDP1, FRMD6, MYOD1, FBXO17, RNF212, GALNT14, MYO1B, DCAF12L2, KNL1, IYD, TICAM1, RTL4, IL7R, ALDH3B1, HIC1, PPCDC, ARID5A, RTN4RL1, SULF1, PLIN2, PCOLCE, TOM1, EIF5A,
ABCB7, TRAK2, HIPK2, CNTLN, NADK, PHETA2, AHCTF1, ARHGAP31, SLC39A6, ZNRF1, CXCL14, CPSF7, SLX9, CCND1, PCDHGA9, IL10RB, KIT, GLDC, FGF16, RPL30, BICC1, CHN2, CHRM1, CARD6, MIER2,
SMAGP, ODAM, RELL1, MEF2C, OSGEP, LRATD1, DCAF7, BORCS6, OIT3, TRIML1, IGFBP3, PCDHGA1, GOT1L1, MYCBP, NPY, NFKBIL1, ZEB2, PPEF1, KIF24, CRYM, TMEM138, METTL2A, MEAF6, COL25A1, FCGRT,
TBX3, PABPN1, CSRNP3, RAD9B, TCP11L2, EBF1, FLRT1, SNCA, ZPR1, CSF3R, OR6A2, CYS1, CNKSR2, ITGAM, CD37, NEK8, ST6GALNAC2, CEP112, CTDSP1, RNF215, EGR3, GRN, SLPI, AMELY, CACNB3,
PTPN1, IL20RA, AICDA, LRRC8D, NCOR1, SH3TC1, MAP3K19, PAMR1, ZBTB7A, EYA1, PITX3, MCUR1, EPS8L3, RNF186, TOE1, OR8D4, SSH2, PCDHGA7, RIPOR3, RRM1, TSPAN14, CNTN5, FCGR2A, AP1S3, DRC11,
EFCAB6, PRKCE, IFI16, CCDC180, PPP6R2, POF1B, TCEANC, TNFRSF19, DNAL4, ZC3H6, DHX32, NCCRP1, GSTM1, KLF4, ITGAE, GRB7, AGGF1, TLR9, RIPOR2, COMMD3-BMI1, GABPB2, OMP, RGL3, IQCF1, KCNG3,
PCDHGA3, UNCX, CADM2, BRINP2, FOXG1, PEBP4, FCER1G, SLC66A2, SENP2, MIXL1, USHBP1, INTS14, KLHL5, KIAA0753, NECTIN2, COL22A1, THAP2, TNFAIP2, ASAH1, LYSMD3, SLC6A13, SEMA4C, SNX30, PRKX, SLC6A7,
CAMKK2, PCDHA9, AP2A2, CMIP, TGFB2, SKI, CHML, XCL1, LTBR, SNAP29, ITPRIPL2, DSCAML1, SPINT2, RBFOX2, AKAP8L, GPR153, CNR1, PDE4B, GDF1, TXN2, TMEM119, GPR176, CPSF6, SLC16A2, INHBA,
PIM1, BPIFA1, SPTSSA, IL16, CASZ1, BAG4, LZTS3, AGR2, IRF7, RPL27, RMDN3, TMEM95, CPSF1, HACD4, DRC1, EBF2, PTPRK, KHSRP, RGMA, CCDC169-SOHLH2, LAS1L, IGFBPL1, GAP43, THRB, CD46,
CCL25, CRNKL1, GADD45G, KAT14, ZNF641, SPMAP2L, TRIM55, LRRC30, IGLON5, SOCS3, IGSF1, IP6K2, NEO1, ADCY6, NPAS2, PUM2, CRTC3, ASNSD1, HS3ST1, KRT17, FBXL19, GNG10, CWC22, HRH3, CAMK2A,
PRKAA2, NTSR1, PTX4, SMAD5, MAP3K21, GATA2, CHRM4, ZNF397, RNF2, MIDN, HPX, SH3BP4, BPIFA3, ARGLU1, EPHX3, TMEM171, CLEC11A, LAMB1, HIVEP1, SYNPR, SHISA9, AKAP3, OTX2, CDK5R1, SLCO6A1,
KLF6, CLMN, EPS8L1, PIEZO2, ADAMTS9, TP73, ZW10, ANKRA2, ACOT1, ARSB, TRIM6-TRIM34, NCALD, STAG3, NDNF, PCSK5, RPS6KA2, NR2F1, IGSF8, TTC14, SLC26A11, SLC11A1, GPR17, GNAI2, FADS2, IL22RA1,
APOBEC4, RBM15, SYCP2, CCN3, PABPC5, OR2V2, ANKUB1, SOX12, NDUFA7, MANSC1, CSNK2A2, USP18, ZNF445, PARD6B, OTUB2, DAPL1, GRIA1, PLSCR4, ZCWPW1, SLC9A3, FBXL3, PFN4, FYB1, NLGN2, SRSF3,
PPP1R10, MORN1, CCNK, RBPMS, RDH10, HPDL, DYRK1B, RYBP, NET1, TNFSF13, OR10J5, RAG1, OR5A1, FAM124A, DENND10, CABP5, ZNF280C, KCNQ5, PCDHA4, SLITRK3, TRIP13, ATP13A5, HPCAL4, SLC6A1, CDKN1A,
LGSN, OR51I2, SYT9, FHIP1B, JUNB, TUB, NUMBL, CHD2, CRMP1, CNOT10, TRMT9B, WDR4
